# hydrolase activity, acting on carbon-nitrogen (but not peptide) bonds, in linear amides

Organism: Nakaseomyces glabratus CBS 138
Source: Gene Ontology annotations
Aspect: molecular function
Evidence codes: IEA electronic annotation

Catalysis of the hydrolysis of any non-peptide carbon-nitrogen bond in a linear amide.

Genes annotated directly (3):
- CAGL0H05599g: enables, IEA
- CAGL0L05588g: enables, IEA
- CAGL0M06347g: enables, IEA

Further genes annotated to more specific terms (3):
HST1, RPD3, HDA1

Identifier: GO:0016811
Parent terms: is a hydrolase activity, acting on carbon-nitrogen (but not peptide) bonds
Child terms with annotated genes: histone deacetylase activity, hydrolytic mechanism (3)
